Organism: Homo sapiens
Source: PanelApp Australia gene panels (green: diagnostic grade; amber: borderline; red: low evidence) (part 1 of 2)

Genes on the panel (283):
- PCCB: green, (biallelic; propionic acidemia, MONDO:0011628) PMID:27604308 PMID:37529955
- TNNI3: green, (both monoallelic and biallelic; Cardiomyopathy, dilated, 1FF, MIM#613286 Cardiomyopathy, hypertrophic, 7, MIM# 613690 Cardiomyopathy, familial restrictive, MIM#1115210) PMID:35838873 PMID:41918167
- SDHA: green, (biallelic; Mitochondrial complex II deficiency, nuclear type 1, MIM# 252011; Cardiomyopathy, dilated, 1GG, MIM# 613642) PMID:27604308 PMID:20551992
- FKTN (fukutin): green, (biallelic; dilated cardiomyopathy 1X, MONDO:0012704; muscular dystrophy-dystroglycanopathy, type A, MONDO:0000171) PMID:27604308 PMID:17036286
- MAP3K7: green, (monoallelic; Cardiospondylocarpofacial syndrome MIM#157800) PMID:35730652 PMID:40814318
- SCO2 (synthesis of cytochrome C oxidase 2): green, (biallelic; cardioencephalomyopathy, fatal infantile, due to cytochrome c oxidase deficiency 1, MONDO:0011451) PMID:27604308 PMID:29193756
- GLA: amber, (x-linked; Fabry disease, cardiac variant, 301500; Fabry disease (Sphingolipidoses)) PMID:27604308
- NDUFA5: amber, (biallelic; Mitochondrial disease, MONDO:0044970, NDUFA5-related) PMID:41916321
- RRAGC: green, (monoallelic; Long-Olsen syndrome, MIM# 620609) PMID:27234373
- GALNS: red, (biallelic; Mucopolysaccharidosis Type IVA; MPS IVA, Morquio A disease (MPS IV, Morquio disease)) PMID:27604308
- BAG3: green, (monoallelic; myofibrillar myopathy 6, MONDO:0013061; dilated cardiomyopathy 1HH, MONDO:0013479) PMID:40757566 PMID:40493734
- DES: green, (monoallelic; Cardiomyopathy, dilated, 1I, MIM# 604765) PMID:10430757 PMID:20423733
- COXFA4: red, (biallelic; Mitochondrial complex IV deficiency, nuclear type 21, MIM#619065) PMID:23746447 PMID:29636225
- TSFM: green, (biallelic; Combined oxidative phosphorylation deficiency 3, MIM# 610505) PMID:27604308 PMID:35071363
- TRIM37: green, (biallelic; mulibrey nanism, MONDO:0009664) PMID:41702694 PMID:38116000
- COQ2: green, (biallelic; Coenzyme Q10 deficiency, primary, 1, MIM#607426) PMID:40929079 PMID:33677064
- GATA6: red, (monoallelic; dilated cardiomyopathy, MONDO:0005021, GATA6-related) PMID:35962153
- RHBDF1: amber, (biallelic; Dilated cardiomyopathy) PMID:32870709
- MRPS22: green, (biallelic; Combined oxidative phosphorylation deficiency 5 , MIM#611719; hypertrophic or dilated cardiomyopathy) PMID:17873122 PMID:28752220
- COX10: amber, (biallelic; mitochondrial complex IV deficiency, nuclear type 3, MONDO:0033635) PMID:30588737 PMID:12928484
- NDUFA6: red, (biallelic; Mitochondrial complex I deficiency, nuclear type 33, 618253) PMID:30245030
- ILK: red, (unknown)
- MT-TR: green, (mitochondrial; mitochondrial disease (MONDO:0044970), MT-TR-related) PMID:15286228 PMID:17588757
- SLC30A5: amber, (biallelic; Cardiomyopathy MONDO:0004994, SLC30A5-related; Perinatal lethal cardiomyopathy) PMID:33547425 PMID:12095919
- NDUFA1: red, (x-linked; Mitochondrial complex I deficiency, nuclear type 12, MIM# 301020)
- CAMK2D: green, (monoallelic; Neurodevelopmental disorder (MONDO#0700092), CAMK2D-related) PMID:38272033
- NONO: green, (x-linked; syndromic X-linked intellectual disability 34, MONDO:0010501) PMID:41727761 PMID:41705901
- KIF20A: red, (biallelic; Cardiomyopathy, familial restrictive, 6, MIM#	619433) PMID:29357359
- ALG3: amber, (biallelic; ALG3-congenital disorder of glycosylation, MONDO:0010998) PMID:38917675 PMID:31067009
- SMAD4: green, (monoallelic; Myhre syndrome, MONDO:0007688) PMID:37529930 PMID:34236823
- MT-ATP6: green, (mitochondrial; Mitochondrial complex V (ATP synthase) deficiency, MONDO:0014471, MT-ATP6-related) PMID:40367733 PMID:40112238
- NDUFAF2: red, (biallelic; Mitochondrial complex I deficiency, nuclear type 10, MIM# 618233)
- GET3: red, (biallelic; Dilated cardiomyopathy, MONDO:0001644, ASNA1-related) PMID:31461301 PMID:16797549
- SGSH: amber, (biallelic; Mucopolysaccharidosis type IIIA (Sanfilippo A) MIM#252900)
- PIGA: amber, (x-linked; Multiple congenital anomalies-hypotonia-seizures syndrome 2 MIM#300868) PMID:32452540 PMID:37489290
- NEK8: amber, (biallelic; Renal-hepatic-pancreatic dysplasia 2 MIM#615415) PMID:26967905
- JPH2: amber, (both monoallelic and biallelic (but biallelic mutations cause a more severe disease form); Cardiomyopathy, hypertrophic, MIM#613873; Cardiomyopathy, dilated, 2E, MIM# 619492) PMID:30681346 PMID:17509612
- NF1: red, (monoallelic; neurofibromatosis type 1, MONDO:0018975) PMID:16380919 PMID:19845691
- CHKB: green, (biallelic; Muscular dystrophy, congenital, megaconial type, MIM# 602541) PMID:39465137 PMID:34962344
- NDUFS7: red, (biallelic; Mitochondrial complex I deficiency, nuclear type 3, MIM# 618224)
- HSD17B10: green, (x-linked; HSD10 mitochondrial disease, MIM# 300438; intellectual disability) PMID:22127393 PMID:20077426
- NEXN (nexilin F-actin binding protein): green, (both monoallelic and biallelic (but biallelic mutations cause a more severe disease form); Cardiomyopathy, dilated, 2M, autosomal recessive, MIM# 621261; Cardiomyopathy, familial hypertrophic, 20,)
- NRAP: green, (biallelic; Cardiomopathy, dilated, 2N, MIM# 621595) PMID:33534821 PMID:30384889
- MCM10: amber, (biallelic; Immunodeficiency-80 with or without congenital cardiomyopathy (IMD80), MIM#619313; Restrictive cardiomyopathy) PMID:32865517 PMID:33712616
- TAFAZZIN: green, (x-linked; Barth syndrome, MIM# 302060) PMID:27604308 PMID:20812380
- ATP5PO: amber, (biallelic; mitochondrial complex V (ATP synthase) deficiency, nuclear type 7, MONDO:0957255) PMID:40913360 PMID:35621276
- PPCS: green, (biallelic; Cardiomyopathy, dilated, 2C,  618189)
- COX15: green, (biallelic; cardioencephalomyopathy, fatal infantile, due to cytochrome c oxidase deficiency 2, MONDO:0014051) PMID:42001949 PMID:32232962
- CRYAB: red, (monoallelic; Cardiomyopathy, dilated, 1II, MIM# 615184) PMID:16483541 PMID:16793013
- NDUFA2: amber, (biallelic; Mitochondrial complex I deficiency, nuclear type 13, MIM# 618235) PMID:18513682
- MYO19: red, (biallelic; Hypertrophic cardiomyopathy MONDO:0005045, MYO19-related) PMID:40634996
- MYH7: green, (monoallelic; Cardiomyopathy, hypertrophic, 1, MIM# 192600; Cardiomyopathy, dilated, 1S, MIM# 613426) PMID:30681346 PMID:41380733
- FHL1: green, (x-linked; Emery-Dreifuss muscular dystrophy 6, X-linked, MIM# 300696) PMID:42304238
- NDUFB3 (NADH:ubiquinone oxidoreductase subunit B3): red, (biallelic; Mitochondrial complex I deficiency, nuclear type 25, MIM# 618246)
- TCAP: red, (biallelic; Congenital muscular dystrophies; Cardiomyopathy, dilated, 1N) PMID:21530252 PMID:23479141
- IDH2: green, (monoallelic; D-2-hydroxyglutaric aciduria 2, MIM# 613657) PMID:24049096 PMID:20847235
- GNS: red, (biallelic; Mucopolysaccharidosis type IIID, 252940; Mucopolysaccharidosis Type III) PMID:27604308
- PLN (phospholamban): green, (monoallelic; Cardiomyopathy, dilated, 1P, MIM# 609909; Cardiomyopathy, hypertrophic, 18, MIM# 613874) PMID:30681346
- NDUFS1: red, (biallelic; Mitochondrial complex I deficiency, nuclear type 5, MIM# 618226)
- FNIP1: green, (biallelic; Immunodeficiency 93 and hypertrophic cardiomyopathy, MIM# 619705) PMID:32181500 PMID:32905580
- UQCRFS1: green, (biallelic; Mitochondrial complex III deficiency, nuclear type 10, MIM# 618775; cardiomyopathy)
- TTN: green, (monoallelic; Dilated cardiomyopathy 1G, MONDO:0011400; Hypertrophic cardiomyopathy, MONDO:0005045) PMID:27625337 PMID:31628103
- C1QBP: green, (biallelic; Combined oxidative phosphorylation deficiency 33, MIM#617713) PMID:28942965
- SCN5A: green, (monoallelic; dilated cardiomyopathy 1E MONDO:0011003; arrhythmogenic right ventricular cardiomyopathy, MONDO:0016587) PMID:39133258 PMID:38731905
- RYR2: red, (monoallelic; dilated cardiomyopathy MONDO:0005021; hypertrophic cardiomyopathy MONDO:0005045) PMID:30681346 PMID:26573135
- TKFC: amber, (biallelic; Triokinase and FMN cyclase deficiency syndrome, MIM#618805) PMID:39251934 PMID:32004446
- NDUFV1: green, (biallelic; Mitochondrial complex I deficiency, nuclear type 4 MIM#618225) PMID:41140551 PMID:39525154
- DST (dystonin): green, (biallelic; Congenital myopathy 29 with contractures, MIM#621510) PMID:40497796
- COA5 (cytochrome c oxidase assembly factor 5): red, (biallelic; Cardioencephalomyopathy, fatal infantile, due to cytochrome c oxidase deficiency 3, MIM# 616500) PMID:27604308 PMID:36641477
- BOLA3: green, (biallelic; Multiple mitochondrial dysfunctions syndrome 2 with hyperglycinemia, MIM#614299) PMID:40273865
- DTNA: red, (monoallelic; Left ventricular noncompaction 1, with or without congenital heart defects, MIM#	604169) PMID:38551768 PMID:29118297
- MYBPC3: green, (both monoallelic and biallelic (but biallelic mutations cause a more severe disease form); Cardiomyopathy, hypertrophic, 4, MIM# 115197) PMID:20378854 PMID:30681346
- NDUFAF4: amber, (biallelic; Mitochondrial complex I deficiency, nuclear type 15, 618237) PMID:32949790 PMID:28853723
- TANGO2: green, (biallelic; Metabolic encephalomyopathic crises, recurrent, with rhabdomyolysis, cardiac arrhythmias, and neurodegeneration MIM#616878) PMID:40156300 PMID:35568137
- RBCK1: green, (biallelic) PMID:7971833 PMID:23889995
- SOS2: amber, (monoallelic; Noonan syndrome 9, MIM# 616559) PMID:26173643 PMID:25795793
- MT-TV: green, (mitochondrial; Mitochondrial disease (MONDO:0044970), MT-TV-related) PMID:9450773 PMID:12056939
- FARS2: green, (biallelic; Combined oxidative phosphorylation deficiency MIM#614946) PMID:33168986 PMID:38362779
- MAP2K1: green, (monoallelic; cardiofaciocutaneous syndrome, MONDO:0015280) PMID:23321623 PMID:21396583
- ACTN2: green, (monoallelic; Cardiomyopathy, hypertrophic, 23, with or without LVNC, MIM# 612158) PMID:30681346
- WDR59: amber, (biallelic; Syndromic disease, MONDO:0002254) PMID:41715954
- ETFB: red, (biallelic; Multiple acyl-CoA dehydrogenase deficiency (MADD) (glutaric aciduria type II); HCM) PMID:27604308
- SUCLG1: green, (biallelic; mitochondrial DNA depletion syndrome 9, MONDO:0009504) PMID:26475597
- RBM20: green, (monoallelic; Cardiomyopathy, dilated, 1DD, MIM#613172) PMID:41175027 PMID:40399739
- ELAC2: green, (biallelic; Combined oxidative phosphorylation deficiency 17, MIM# 615440; cardiomyopathy)
- RPL3L: green, (biallelic; Cardiomyopathy, dilated, 2D, MIM# 619371; Neonatal dilated cardiomyopathy) PMID:32514796 PMID:32870709
- LMNA (lamin A/C): green, (both monoallelic and biallelic; Cardiomyopathy, dilated, 1A, MIM# 115200; Emery-Dreifuss muscular dystrophy 2, autosomal dominant, MIM# 181350) PMID:15148145 PMID:18551513
- TREX1: green, (both monoallelic and biallelic; Aicardi-Goutieres syndrome 1, dominant and recessive MIM#225750) PMID:25604658 PMID:36581356
- CACNA1C: amber, (monoallelic; Hypertrophic cardiomyopathy, MONDO:0005045, CACNA1C-related) PMID:26253506 PMID:28490369
- IDUA: green, (biallelic; mucopolysaccharidosis type 1, MONDO:0001586) PMID:27604308 PMID:41582445
- NDUFAF1: green, (biallelic; mitochondrial complex I deficiency, nuclear type 11, MONDO:0032617) PMID:39821332 PMID:21931170
- AARS2: green, (biallelic; combined oxidative phosphorylation defect type 8, MONDO:0013570) PMID:25058219 PMID:21549344
- PTPN11: green, (monoallelic; Noonan syndrome 1, MIM# 163950) PMID:16263833 PMID:12634870
- NRAS: green, (monoallelic; Noonan syndrome 6, MIM# 613224) PMID:19775298 PMID:19966803
- TTR: green, (monoallelic; Amyloidosis, hereditary systemic 1, MIM# 105210) PMID:31118583 PMID:31131842
- LETM1: green, (biallelic; neurodegeneration, childhood-onset, with multisystem involvement due to mitochondrial dysfunction, MONDO:0859304) PMID:36055214
- PDLIM3: red, (monoallelic; Hypertrophic cardiomyopathy) PMID:25163546 PMID:30681346
- NDUFAF5: red, (biallelic; Mitochondrial complex I deficiency, nuclear type 16, MIM# 618238)
- LDB3: green, (biallelic; Cardiomyopathy, dilated, 1C, with or without LVNC, MIM# 601493; Cardiomyopathy, dilated, 2L, MIM# 621237) PMID:36253531
- HADHA: green, (biallelic; mitochondrial trifunctional protein deficiency, MONDO:0012172) PMID:27604308 PMID:39088276
- TMEM43: green, (monoallelic; Arrhythmogenic right ventricular dysplasia 5, MIM#604400) PMID:18313022 PMID:26840987
- TPM1: green, (monoallelic; Cardiomyopathy, dilated, 1Y, MIM# 611878) PMID:31270709 PMID:30681346
- EYA4: amber, (monoallelic; Cardiomyopathy, dilated, 1J, MIM# 605362) PMID:10769282 PMID:30155266
- MYLK3: amber, (both monoallelic and biallelic; dilated cardiomyopathy, MONDO:0005021, MYLK3-related) PMID:29235529 PMID:31244672
- LMOD2: green, (biallelic; Dilated cardiomyopathy MONDO:0005021) PMID:31517052 PMID:34888509
- ATP5F1D: red, (biallelic; Mitochondrial complex V (ATP synthase) deficiency, 618120) PMID:29478781
- TAB2: green, (monoallelic; Mitral valve disease, cardiomyopathy, short stature and hypermobility, Noonan syndrome-like; Congenital heart defects, nonsyndromic, 2 (MIM#614980)) PMID:34456334
- NEBL: red, (monoallelic)
- SDHD: amber, (biallelic; Mitochondrial respiratory chain complex II deficiency, 252011) PMID:26008905 PMID:24367056
- DPM3: amber, (biallelic; DPM3-congenital disorder of glycosylation, MONDO:0013049) PMID:35932216
- SDHAF1: red, (biallelic; Mitochondrial complex II deficiency, nuclear type 2, MIM# 619166) PMID:19465911 PMID:26642834
- GLRA1: red, (both monoallelic and biallelic; Hyperekplexia, hereditary 1, 149400)
- PNPLA2: red, (biallelic; neutral lipid storage myopathy, MONDO:0012545) PMID:39119584 PMID:31655616
- NDUFA11: amber, (biallelic; Mitochondrial complex I deficiency, nuclear type 14, 618236) PMID:18306244 PMID:31074871
- MLYCD: green, (biallelic; malonic aciduria, MONDO:0009556) PMID:27604308 PMID:12955715
- FLNC: green, (monoallelic; Cardiomyopathy, familial dilated, 1PP, MIM# 617047; Cardiomyopathy, familial hypertrophic, 26, MIM# 617047) PMID:30411535 PMID:31924696
- MYPN: amber, (biallelic; Congenital myopathy 24, MIM# 617336; Cardiomyopathy, dilated, 1KK, MIM# 615248)
- PMM2: green, (biallelic; Congenital disorder of glycosylation, type Ia, MIM# 212065; hypotonia) PMID:28954837 PMID:33388235
- MYL2: green, (both monoallelic and biallelic; Myopathy, myofibrillar, 12, infantile-onset, with cardiomyopathy, MIM# 619424; Cardiomyopathy, hypertrophic, 10, MIM# 608758) PMID:23365102 PMID:27378946
- CASZ1: green, (monoallelic; Dilated cardiomyopathy, MONDO:0005021, CASZ1-related; left ventricular non compaction) PMID:36293425
- FASTKD2: red, (biallelic; FASTKD2-related infantile mitochondrial encephalomyopathy, MONDO:0015632) PMID:28499982 PMID:31944455
- ARSB (arylsulfatase B): green, (biallelic; mucopolysaccharidosis type 6, MONDO:0009661) PMID:27604308 PMID:36495517
- SPRED2: amber, (biallelic; Noonan syndrome 14, MIM#	619745) PMID:34626534
- TNNT2: green, (monoallelic; Cardiomyopathy, dilated, 1D MIM#601494; Cardiomyopathy, hypertrophic, 2, MIM# 115195) PMID:30681346 PMID:11106718
- SOS1: green, (monoallelic; Noonan syndrome 4, MIM# 610733) PMID:19438935 PMID:17143285
- HRAS: green, (monoallelic; Costello syndrome; syndromic HCM) PMID:16170316 PMID:16969868
- ETFDH: amber, (biallelic; multiple acyl-CoA dehydrogenase deficiency, MONDO:0009282) PMID:24816252 PMID:27604308
- PGM1: green, (biallelic; Congenital disorder of glycosylation, type It, MIM#	614921; Dilated cardiomyopathy) PMID:31563034 PMID:26303607
- GAA: green, (biallelic; Pompe disease, infantile-onset, MIM# 232300) PMID:27142047
- DSC2: amber, (biallelic; familial isolated arrhythmogenic right ventricular dysplasia, MONDO:0016342) PMID:20197793 PMID:24793512
- MRAS: green, (monoallelic; Noonan syndrome, MIM#618499) PMID:28289718 PMID:31173466
- GSN: red, (monoallelic; Amyloidosis, Finnish type, MIM#	105120) PMID:26339870
- KGD4: amber, (biallelic; Leigh syndrome - MONDO:0009723, MRPS36/KGD4-related) PMID:38685873
- TBX20: green, (monoallelic; Dilated cardiomyopathy, MONDO:0005021, TBX20-related) PMID:26118961 PMID:17668378
- NDUFB8: amber, (biallelic; Mitochondrial complex I deficiency, nuclear type 32, MIM# 618252) PMID:29429571 PMID:27290639
- CRLS1: amber, (biallelic; Combined oxidative phosphorylation deficiency 57, MIM# 620167) PMID:35147173
- NDUFS3: red, (biallelic; Mitochondrial complex I deficiency, nuclear type 8, MIM# 618230)
- PPP1R13L: green, (biallelic; Arrhythmogenic cardiomyopathy with or without ectodermal abnormalities, MIM#620519) PMID:25691752 PMID:19016676
- NDUFB7: amber, (biallelic; Mitochondrial complex I deficiency nuclear type 39 (MC1DN39), MIM#620135) PMID:33502047 PMID:27626371
- MT-TG: green, (mitochondrial; Mitochondrial disease (MONDO:0044970), MT-TG-related) PMID:8079988 PMID:9199564
- HCN4: green, (monoallelic; Sick sinus syndrome MONDO:0001823) PMID:40613349 PMID:39698436
- MYL3: green, (monoallelic; Cardiomyopathy, hypertrophic, 8, MIM# 608751) PMID:30681346 PMID:37477868
- SLC6A8: amber, (x-linked; Cerebral creatine deficiency syndrome 1 MIM#300352) PMID:34050321
- TGFB3 (transforming growth factor beta 3): red, (monoallelic; Arrhythmogenic right ventricular dysplasia 1)
- LAMA4: red, (monoallelic; dilated cardiomyopathy 1JJ, MONDO:0014095) PMID:39686469 PMID:39272661

Panel: Cardiomyopathy_Paediatric
With thanks to Genomics England PanelApp for the original design of this panel. This panel contains genes associated with childhood-onset cardiomyopathy, including as part of syndromic and metabolic conditions. It is maintained by VCGS.
Parent terms: is a Cardiovascular disorders
